Organism: Homo sapiens
Source: Enrichr library Rummagene signatures
Set type: gene sets mined from supplementary tables of open-access papers
Resource: https://rummagene.com/

Labelled down (13):
ANGPTL1, BDNF, CD44, CXCL12, FGF18, IL10, ITGA5, ITGA6, ITGB3, MET, MMP1, PLG, TCAP

Gene set: PMC10215985-DataSheet 1.xlsx-Sheet5-LA DOWN
Study: PMC10215985
